Organism: Caenorhabditis elegans
Source: WormEnrichr library RNAi Phenotypes WormBase 2018
Set type: genes associated with a phenotype

Genes (13):
- elt-1 (GATA-type domain-containing protein;Transcription factor elt-1)
- fbf-1 (Fem-3 mRNA-binding factor 1)
- fbf-2 (Fem-3 mRNA-binding factor 2)
- ife-1 (Eukaryotic translation initiation factor 4E-1;eIF-4F 25 kDa subunit)
- ife-5 (Eukaryotic translation initiation factor 4E-5)
- ifg-1 (MIF4G domain-containing protein)
- mdt-6 (Mediator of RNA polymerase II transcription subunit 6)
- pad-2 (GDP-fucose protein O-fucosyltransferase 2)
- rpn-10 (26S proteasome non-ATPase regulatory subunit 4)
- rsp-1 (putative splicing factor, arginine/serine-rich 1)
- rsp-2 (putative splicing factor, arginine/serine-rich 2)
- ufd-2 (Ubiquitin conjugation factor E4 ufd-2)
- vps-33.2 (Vacuolar protein sorting-associated protein 33B)

Gene list: spermatogenesis variant WBPhenotype:0000670
